Organism: Homo sapiens
Source: miEAA, NPInter mature

microRNAs (5):
hsa-miR-31-5p, hsa-miR-338-3p, hsa-miR-330-3p, hsa-miR-149-3p, hsa-miR-326

microRNA set: MUS81
